microRNA set: SOGA3
Species: Homo sapiens
Database: miEAA, miRTarBase mature

microRNAs (44):
hsa-miR-1206, hsa-miR-1207-3p, hsa-miR-1260b, hsa-miR-1297, hsa-miR-1976, hsa-miR-26a-5p, hsa-miR-26b-5p, hsa-miR-3117-5p, hsa-miR-3183, hsa-miR-3613-5p, hsa-miR-3657, hsa-miR-3662, hsa-miR-3690, hsa-miR-4254, hsa-miR-4279, hsa-miR-4433a-5p, hsa-miR-4433b-5p, hsa-miR-4465, hsa-miR-4669, hsa-miR-4722-3p, hsa-miR-4723-3p, hsa-miR-4740-3p, hsa-miR-4775, hsa-miR-4803, hsa-miR-483-3p,
hsa-miR-505-3p, hsa-miR-5697, hsa-miR-590-3p, hsa-miR-6079, hsa-miR-642a-3p, hsa-miR-642b-3p, hsa-miR-646, hsa-miR-671-5p, hsa-miR-6727-3p, hsa-miR-6730-3p, hsa-miR-6747-3p, hsa-miR-6769b-3p, hsa-miR-6778-3p, hsa-miR-6815-3p, hsa-miR-6817-3p, hsa-miR-6828-5p, hsa-miR-7111-3p, hsa-miR-8485, hsa-miR-888-3p
